# embryonic ventral longitudinal glial cell

Organism: Drosophila melanogaster
Source: FlyBase phenotype annotations (phenotypic class, or the anatomical structure affected)

Embryonic interface glial cell that has its final (larval) position at the ventral surface of the neuropil (Ito et al., 1995). It migrates from its position in the medial row above the longitudinal connective during stage 16, leaving behind processes to maintain a connection to the dorsal longitudinal glia (Ito et al., 1995). There are usually two of these cells per hemineuromere in the late larva (Beckervordersandforth et al., 2008; Peco et al., 2016). They are siblings to two cells in the dorsal group, one pair of these siblings will become ensheathing glia and the other will become larval astrocytes (Peco et al., 2016).

Genes whose perturbation gives this phenotype (1):
- Sgf11 (SAGA associated factor 11kDa): Sgf11<e01308> PMID:18188155

Identifier: FBbt:00001314
Synonyms: M-LG; medial LG; medial longitudinal glial cell; V-IG; ventral IG; ventral interface glial cell
Parent terms: is a embryonic longitudinal glial cell
